Therapeutic Target Database, successful target

Drugs by highest clinical status
Approved: Cinryze (modulator); Rhucin (modulator)

Function: Activation of the C1 complex is under control of the C1- inhibitor. It forms a proteolytically inactive stoichiometric complex with the C1r or C1s proteases. May play a potentially crucial role in regulating important physiological pathways including complement activation, blood coagulation, fibrinolysis and the generation of kinins. Very efficient inhibitor of FXIIa. Inhibits chymotrypsin and kallikrein. {ECO:0000269|PubMed:8495195}.
Class: Serpin protein
Synonyms: Serpin G1; SERPING1; Plasma protease C1 inhibitor; C1inhibiting factor; C1Inh; C1 Inh
Gene: SERPING1
Target: C1 esterase inhibitor (SERPING1)
